Organism: Mus musculus
Source: Gene Ontology annotations
Aspect: biological process
Evidence codes: IBA biological aspect of ancestor; IMP mutant phenotype; ISS sequence or structural similarity; TAS traceable author statement

Genes annotated directly (5):
- Ghrhr (growth hormone releasing hormone receptor): acts upstream of or within, IMP PMID:7390396; IMP PMID:7679139
- Igfbp2: involved in, ISS; IBA
- Igfbp5: involved in, TAS PMID:15010534; IBA
- Pou1f1 (POU domain, class 1, transcription factor 1): acts upstream of or within, IMP PMID:7390396
- Zfand2b (zinc finger, AN1 type domain 2B): involved in, IMP PMID:26692333

Genes annotated directly: involved in, IBA (4):
Igfbp6, Igfbp4, Igfbp1, Igfbp3

Further genes annotated to more specific terms (16):
Cdh3, Wnt1, Atxn1, Ar, Myorg, Ghsr, Cilp, Inppl1, Ift88, Nkx3-1, Trim72, Igf1, Bmp2, Bmp5, Phip, Atxn7

GO term: regulation of insulin-like growth factor receptor signaling pathway
Any process that modulates the frequency, rate or extent of insulin-like growth factor receptor signaling.
Identifier: GO:0043567
Synonyms: regulation of IGF receptor signaling pathway; regulation of IGF receptor signalling pathway; regulation of insulin-like growth factor receptor signalling pathway
Parent terms: is a regulation of signal transduction
Regulates: regulates insulin-like growth factor receptor signaling pathway
Child terms with annotated genes: positive regulation of insulin-like growth factor receptor signaling pathway (11); negative regulation of insulin-like growth factor receptor signaling pathway (9)
